Gene list: Pentose Phosphate Pathway(Mus musculus)
Species: Mus musculus (genes given as human orthologs)
Database: Harmonizome dataset WikiPathways Pathways 2014
Link: http://www.wikipathways.org/instance/WP63_r69066
Set type: pathway

Genes (7):
G6PD PGD PGLS RPE RPIA TALDO1 TKT
